Gene set: BIOCARTA_P27_PATHWAY
Species: Homo sapiens
Database: MSigDB 2026.2.Hs, BioCarta pathways
Description: Regulation of p27 Phosphorylation during Cell Cycle Progression. p27/Kip1 regulates the cell cycle by inhibiting the checkpoint kinase cdk2/cyclin E and blocking cell cycle progression through the G1-S transition. Cancer cells in some cases have reduced levels of p27, supporting the importance of p27 in cell cycle regulation. The activity of p27 is regulated by phosphorylation, synthesis and degradation. Phosphorylation of p27 at threonine-187 by cdk2 causes p27 to associate with an SCF complex that targets p27 for proteolytic degradation. The F box protein Skp2 binds specifically to threonine-187 phosphorylated p27, recruiting it to the SCF complex for degradation. Other components of the p27 ubiquitin ligase complex include Skp1, Cul1, and Roc1/Rbx-1. Cks-1 has also been identified in a reconstituted system as an essential component for recruitment of p27 for degradation by the SCF complex. Signaling by cytokines may modulate cell survival, proliferation, or apoptosis through modulation of p27 expression. Cytokine and AKT signaling pathways activate forkhead transcription factors that induce p27 expression at the transcriptional level.

Members (13):
- CCNE1 (cyclin E1)
- CDK2 (cyclin dependent kinase 2)
- CDKN1B (cyclin dependent kinase inhibitor 1B)
- CKS1B (CDC28 protein kinase regulatory subunit 1B)
- CUL1 (cullin 1)
- E2F1 (E2F transcription factor 1)
- NEDD8 (NEDD8 ubiquitin like modifier)
- RB1 (RB transcriptional corepressor 1)
- RBX1 (ring-box 1)
- SKP1 (S-phase kinase associated protein 1)
- SKP2 (S-phase kinase associated protein 2)
- TFDP1 (transcription factor Dp-1)
- UBE2M (ubiquitin conjugating enzyme E2 M)
